Organism: Danio rerio
Source: Alliance of Genome Resources disease annotations
Evidence codes: IEA electronic annotation

Associated genes (1):
- gabrg2 (gamma-aminobutyric acid type A receptor subunit gamma2): implicated via orthology, IEA based on GABRG2 (Hsa)

Disease: familial febrile seizures 8
A familial febrile seizures that has material basis in heterozygous mutation in the GABRG2 gene on chromosome 5q34.
Identifier: DOID:0111298
Synonyms: familial febrile convulsions 8; FEB8; GEFS+3 familial febrile seizures 8
Parent terms: is a familial febrile seizures
